Organism: Homo sapiens
Source: Harmonizome dataset GeneRIF Biological Term Annotations
Set type: biological term
Association: gene-biological term associations from literature-supported statements describing functions of genes
Measurement: association by literature curation

Genes (53):
AGO1 AGO2 AGO3 CALCOCO2 CCND1 CKAP4 CSF2 DICER1 DROSHA EDEM1 EIF6 ESR1 FMR1 FN1 ICAM1 IL2RA KHSRP LIN28A MIR103A1 MIR103A2 MIR103B1 MIR103B2 MIR122 MIR141 MIR151A
MIR18A MIR222 MIR31 MIR339 MIR3928 MIR451A MIR581 MIRLET7A1 MITF PCBP2 PHLDA2 PRKRA RACK1 RBBP6 SCPEP1 SOX4 TARBP1 TARBP2 TARDBP TP53 TP63 TRPC4 TUT4 WWTR1 XPO5
YAP1 ZC3H12A ZMAT3

Set: dicer
